GO term: allantois development
Species: Gallus gallus
Database: Gene Ontology annotations
Description: The process whose specific outcome is the progression of an allantois over time, from its formation to the mature structure.
Identifier: GO:1905069
Parent terms: is a extraembryonic membrane development
Aspect: biological process
Evidence codes: IEA electronic annotation

Genes annotated directly (3):
- BMP5 (bone morphogenetic protein 5): involved in, IEA
- BMP7 (bone morphogenetic protein 7): involved in, IEA
- TAF10 (TATA-box binding protein associated factor 10): involved in, IEA
